Disease: oxyphilic adenoma
Species: Rattus norvegicus
Database: Rat Genome Database disease ontology annotations
Description: A usually benign glandular tumor composed of oxyphil cells, large cells with small irregular nuclei and dense acidophilic granules due to the presence of abundant MITOCHONDRIA. Oxyphil cells, also known as oncocytes, are found in oncocytomas of the kidney, salivary glands, and endocrine glands. In the thyroid gland, oxyphil cells are known as Hurthle cells and Askanazy cells.
Identifier: DOID:5389
Synonyms: follicular adenoma, oxyphilic cell; Huerthle cell tumor; Hurthle Cell Tumor; oncocytoma
Parent terms: is a endocrine organ benign neoplasm; is a adenoma
Child terms with annotated genes: renal oncocytoma (1)
Evidence codes: ISO sequence orthology

Genes annotated directly (4):
- Krt7 (keratin 7): ISO from CTD PMID:16927643
- mt-Nd6 (NADH dehydrogenase 6, mitochondrial): ISO from ClinVar
- Pvalb (parvalbumin): ISO from CTD PMID:16927643
- Kit (KIT proto-oncogene receptor tyrosine kinase): ISO PMID:15780567

Further genes annotated to more specific terms (1):
Flcn
